GOCC_VOLTAGE_GATED_CALCIUM_CHANNEL_COMPLEX
Homo sapiens, MSigDB 2026.2.Hs, GO cellular component

voltage-gated calcium channel complex

Exact source: GO:0005891

Members (46):
- CACHD1 (cache domain containing 1)
- CACNA1A (calcium voltage-gated channel subunit alpha1 A)
- CACNA1B (calcium voltage-gated channel subunit alpha1 B)
- CACNA1C (calcium voltage-gated channel subunit alpha1 C)
- CACNA1D (calcium voltage-gated channel subunit alpha1 D)
- CACNA1E (calcium voltage-gated channel subunit alpha1 E)
- CACNA1F (calcium voltage-gated channel subunit alpha1 F)
- CACNA1G (calcium voltage-gated channel subunit alpha1 G)
- CACNA1H (calcium voltage-gated channel subunit alpha1 H)
- CACNA1I (calcium voltage-gated channel subunit alpha1 I)
- CACNA1S (calcium voltage-gated channel subunit alpha1 S)
- CACNA2D1 (calcium voltage-gated channel auxiliary subunit alpha2delta 1)
- CACNA2D2 (calcium voltage-gated channel auxiliary subunit alpha2delta 2)
- CACNA2D3 (calcium voltage-gated channel auxiliary subunit alpha2delta 3)
- CACNA2D4 (calcium voltage-gated channel auxiliary subunit alpha2delta 4)
- CACNB1 (calcium voltage-gated channel auxiliary subunit beta 1)
- CACNB2 (calcium voltage-gated channel auxiliary subunit beta 2)
- CACNB3 (calcium voltage-gated channel auxiliary subunit beta 3)
- CACNB4 (calcium voltage-gated channel auxiliary subunit beta 4)
- CACNG1 (calcium voltage-gated channel auxiliary subunit gamma 1)
- CACNG2 (calcium voltage-gated channel auxiliary subunit gamma 2)
- CACNG3 (calcium voltage-gated channel auxiliary subunit gamma 3)
- CACNG4 (calcium voltage-gated channel auxiliary subunit gamma 4)
- CACNG6 (calcium voltage-gated channel auxiliary subunit gamma 6)
- CACNG7 (calcium voltage-gated channel auxiliary subunit gamma 7)
- CACNG8 (calcium voltage-gated channel auxiliary subunit gamma 8)
- CATSPER1 (cation channel sperm associated 1)
- CATSPER2 (cation channel sperm associated 2)
- CATSPER3 (cation channel sperm associated 3)
- CATSPER4 (cation channel sperm associated 4)
- CATSPERB (catsper channel auxiliary subunit beta)
- CATSPERD (catsper channel auxiliary subunit delta)
- CATSPERE (catsper channel auxiliary subunit epsilon)
- CATSPERG (catsper channel auxiliary subunit gamma)
- CATSPERH (catsper channel auxiliary subunit eta)
- CATSPERQ (catsper channel auxiliary subunit theta)
- CATSPERT (catsper channel auxiliary subunit tau)
- CATSPERZ (catsper channel auxiliary subunit zeta)
- EFCAB9 (EF-hand calcium binding domain 9)
- FKBP1A (FKBP prolyl isomerase 1A)
- HSPA2 (heat shock protein family A (Hsp70) member 2)
- PDE4B (phosphodiesterase 4B)
- PDE4D (phosphodiesterase 4D)
- RYR1 (ryanodine receptor 1)
- RYR2 (ryanodine receptor 2)
- STAC3 (SH3 and cysteine rich domain 3)
